Organism: Homo sapiens
Source: MSigDB 2026.2.Hs, Human Phenotype Ontology

Members (5):
- WNT5A (Wnt family member 5A)
- SNRPB (small nuclear ribonucleoprotein polypeptides B and B1)
- GLI2 (GLI family zinc finger 2)
- WDR83OS (WD repeat domain 83 opposite strand)
- DVL1 (dishevelled segment polarity protein 1)

Set: HP_SHORT_HARD_PALATE
Short hard palate. Distance between the labial point of the incisive papilla to the midline junction of the hard and soft palate more than 2 SD below the mean (objective) or apparently decreased length of the hard palate (subjective). [PMID:19125428]
Exact source: HP:0010290
